# Asplenia

Organism: Homo sapiens
Source: Human Phenotype Ontology gene annotations

Absence (aplasia) of the spleen.

Genes with this phenotype in their diseases (98):
- BRWD1 (bromodomain and WD repeat domain containing 1): Primary ciliary dyskinesia (ORPHA:244, very rare)
- CCDC40 (coiled-coil domain 40 molecular ruler complex subunit): Primary ciliary dyskinesia (ORPHA:244, very rare)
- TMEM67 (transmembrane protein 67): Meckel syndrome (ORPHA:564, occasional)
- TCTN1 (tectonic family member 1): Meckel syndrome (ORPHA:564, occasional)
- CFAP298 (cilia and flagella associated protein 298): Primary ciliary dyskinesia (ORPHA:244, very rare)
- CIROZ (ciliated left-right organizer protein containing ZP-N domains): visceral heterotaxy 14 (OMIM:621080, 2/3)
- CFAP74 (cilia and flagella associated protein 74): Primary ciliary dyskinesia (ORPHA:244, very rare)
- KLF1 (KLF transcription factor 1): Hereditary persistence of fetal hemoglobin-sickle cell disease syndrome (ORPHA:251380, occasional)
- TCTN2 (tectonic family member 2): Meckel syndrome (ORPHA:564, occasional)
- LRRC56 (leucine rich repeat containing 56): Primary ciliary dyskinesia (ORPHA:244, very rare)
- WNT3 (Wnt family member 3): tetraamelia syndrome 1 (OMIM:273395, 1/3)
- SMAD2 (SMAD family member 2): congenital heart defects, multiple types, 8, with or without heterotaxy (OMIM:619657, 1/4)
- FAM111A (FAM111 trypsin like peptidase A): osteocraniostenosis (OMIM:602361, 1/5)
- CEP290 (centrosomal protein 290): Meckel syndrome (ORPHA:564, occasional)
- B9D1 (B9 domain containing 1): Meckel syndrome (ORPHA:564, occasional)
- HYDIN (HYDIN axonemal central pair apparatus protein): Primary ciliary dyskinesia (ORPHA:244, very rare)
- RSPH9 (radial spoke head component 9): Primary ciliary dyskinesia (ORPHA:244, very rare)
- DNAAF11 (dynein axonemal assembly factor 11): Primary ciliary dyskinesia (ORPHA:244, very rare)
- MYCN (MYCN proto-oncogene, bHLH transcription factor): Feingold syndrome type 1 (OMIM:164280)
- RPSA (ribosomal protein SA): familial isolated congenital asplenia (OMIM:271400)
- TXNDC15 (thioredoxin domain containing 15): Meckel syndrome (ORPHA:564, occasional)
- HBG2 (hemoglobin subunit gamma 2): Hereditary persistence of fetal hemoglobin-sickle cell disease syndrome (ORPHA:251380, occasional)
- CFAP221 (cilia and flagella associated protein 221): Primary ciliary dyskinesia (ORPHA:244, very rare)
- CSPP1 (centrosome and spindle pole associated protein 1): Meckel syndrome (ORPHA:564, occasional)
- RSPH1 (radial spoke head component 1): Primary ciliary dyskinesia (ORPHA:244, very rare)
- DNAH7 (dynein axonemal heavy chain 7): Primary ciliary dyskinesia (ORPHA:244, very rare)
- TMEM107 (transmembrane protein 107): Meckel syndrome (ORPHA:564, occasional)
- FRYL (FRY like transcription coactivator): Pan-Chung-Bellen syndrome (OMIM:621049, 1/1)
- TMEM216 (transmembrane protein 216): Meckel syndrome (ORPHA:564, occasional)
- NME8 (NME/NM23 family member 8): Primary ciliary dyskinesia (ORPHA:244, very rare)
- DRC2 (dynein regulatory complex subunit 2): Primary ciliary dyskinesia (ORPHA:244, very rare)
- SPAG1 (sperm associated antigen 1): Primary ciliary dyskinesia (ORPHA:244, very rare)
- DNAJB13 (DnaJ heat shock protein family (Hsp40) member B13): Primary ciliary dyskinesia (ORPHA:244, very rare)
- MCIDAS (multiciliate differentiation and DNA synthesis associated cell cycle protein): Primary ciliary dyskinesia (ORPHA:244, very rare)
- ZMYND10 (zinc finger MYND-type containing 10): Primary ciliary dyskinesia (ORPHA:244, very rare)
- RPGR (retinitis pigmentosa GTPase regulator): Primary ciliary dyskinesia (ORPHA:244, very rare)
- MKS1 (MKS transition zone complex subunit 1): Meckel syndrome (ORPHA:564, occasional); Meckel syndrome, type 1 (OMIM:249000)
- GAS2L2 (growth arrest specific 2 like 2): Primary ciliary dyskinesia (ORPHA:244, very rare)
- DNAH1 (dynein axonemal heavy chain 1): Primary ciliary dyskinesia (ORPHA:244, very rare)
- ODAD3 (outer dynein arm docking complex subunit 3): Primary ciliary dyskinesia (ORPHA:244, very rare)
- DNAAF5 (dynein axonemal assembly factor 5): Primary ciliary dyskinesia (ORPHA:244, very rare)
- CLXN (calaxin): Primary ciliary dyskinesia (ORPHA:244, very rare)
- HBB (hemoglobin subunit beta): Hereditary persistence of fetal hemoglobin-sickle cell disease syndrome (ORPHA:251380, occasional)
- NPHP3 (nephrocystin 3): Renal-hepatic-pancreatic dysplasia (ORPHA:294415, occasional); Renal-Hepatic-Pancreatic Dysplasia 1 (OMIM:208540)
- CCNO (cyclin O): Primary ciliary dyskinesia (ORPHA:244, very rare)
- HBG1 (hemoglobin subunit gamma 1): Hereditary persistence of fetal hemoglobin-sickle cell disease syndrome (ORPHA:251380, occasional)
- ZIC3 (Zic family zinc finger 3): heterotaxy, visceral, 1, X-linked (OMIM:306955, 7/12)
- DRC4 (dynein regulatory complex subunit 4): Primary ciliary dyskinesia (ORPHA:244, very rare)
- ODAD4 (outer dynein arm docking complex subunit 4): Primary ciliary dyskinesia (ORPHA:244, very rare)
- TTC12 (tetratricopeptide repeat domain 12): Primary ciliary dyskinesia (ORPHA:244, very rare)
- STK36 (serine/threonine kinase 36): Primary ciliary dyskinesia (ORPHA:244, very rare)
- CCDC39 (coiled-coil domain 39 molecular ruler complex subunit): Primary ciliary dyskinesia (ORPHA:244, very rare)
- DNAAF6 (dynein axonemal assembly factor 6): Primary ciliary dyskinesia (ORPHA:244, very rare)
- BCL11A (BCL11 transcription factor A): Hereditary persistence of fetal hemoglobin-sickle cell disease syndrome (ORPHA:251380, occasional)
- RPGRIP1 (RPGR interacting protein 1): Meckel syndrome (ORPHA:564, occasional)
- FOXF1 (forkhead box F1): alveolar capillary dysplasia with misalignment of pulmonary veins (OMIM:265380, 1/37); Congenital alveolar capillary dysplasia (ORPHA:210122, occasional)
- CFAP300 (cilia and flagella associated protein 300): Primary ciliary dyskinesia (ORPHA:244, very rare)
- DNAAF19 (dynein axonemal assembly factor 19): Primary ciliary dyskinesia (ORPHA:244, very rare)
- DNAH11 (dynein axonemal heavy chain 11): Primary ciliary dyskinesia (ORPHA:244, very rare)
- DNAAF4 (dynein axonemal assembly factor 4): Primary ciliary dyskinesia (ORPHA:244, very rare)
- SPEF2 (sperm flagellar and cilia associated 2): Primary ciliary dyskinesia (ORPHA:244, very rare)
- DNAH9 (dynein axonemal heavy chain 9): Primary ciliary dyskinesia (ORPHA:244, very rare)
- NEK10 (NIMA related kinase 10): Primary ciliary dyskinesia (ORPHA:244, very rare)
- DNAAF3 (dynein axonemal assembly factor 3): Primary ciliary dyskinesia (ORPHA:244, very rare)
- FOXJ1 (forkhead box J1): Primary ciliary dyskinesia (ORPHA:244, very rare)
- DNAI2 (dynein axonemal intermediate chain 2): Primary ciliary dyskinesia (ORPHA:244, very rare)
- HMOX1 (heme oxygenase 1): Heme oxygenase-1 deficiency (ORPHA:562509, frequent); heme oxygenase 1 deficiency (OMIM:614034, 1/1)
- TCTN3 (tectonic family member 3): Meckel syndrome (ORPHA:564, occasional)
- NEK8 (NIMA related kinase 8): renal-hepatic-pancreatic dysplasia 2 (OMIM:615415, 1/3); Renal-hepatic-pancreatic dysplasia (ORPHA:294415, occasional)
- ODAD1 (outer dynein arm docking complex subunit 1): Primary ciliary dyskinesia (ORPHA:244, very rare)
- ZEB2 (zinc finger E-box binding homeobox 2): Mowat-Wilson syndrome due to monosomy 2q22 (ORPHA:261537, occasional); Mowat-Wilson syndrome due to a ZEB2 point mutation (ORPHA:261552, occasional)
- DNAAF1 (dynein axonemal assembly factor 1): Primary ciliary dyskinesia (ORPHA:244, very rare)
- AIRE (autoimmune regulator): autoimmune polyendocrine syndrome type 1 (OMIM:240300, 10/25); Autoimmune polyendocrinopathy type 1 (ORPHA:3453, occasional)
- TMEM231 (transmembrane protein 231): Meckel syndrome (ORPHA:564, occasional)
- DNAL1 (dynein axonemal light chain 1): Primary ciliary dyskinesia (ORPHA:244, very rare)
- TWIST1 (twist family bHLH transcription factor 1): Sweeney-Cox syndrome (OMIM:617746, 1/2)
- ORAI1 (ORAI calcium release-activated calcium modulator 1): Stormorken-Sjaastad-Langslet syndrome (ORPHA:3204, very frequent)
- ODAD2 (outer dynein arm docking complex subunit 2): Primary ciliary dyskinesia (ORPHA:244, very rare)
- DAW1 (dynein assembly factor with WD repeats 1): Primary ciliary dyskinesia (ORPHA:244, very rare)
- OFD1 (OFD1 centriole and centriolar satellite protein): Primary ciliary dyskinesia (ORPHA:244, very rare)
- GDF1 (growth differentiation factor 1): right atrial isomerism (OMIM:208530, 5/5)
- RSPH3 (radial spoke head 3): Primary ciliary dyskinesia (ORPHA:244, very rare)
- DNAI1 (dynein axonemal intermediate chain 1): primary ciliary dyskinesia 1 (OMIM:244400); Primary ciliary dyskinesia (ORPHA:244, very rare)
- TMEM237 (transmembrane protein 237): Meckel syndrome (ORPHA:564, occasional)
- RPGRIP1L (RPGRIP1 like): Meckel syndrome (ORPHA:564, occasional)
- NODAL (nodal growth differentiation factor): heterotaxy, visceral, 5, autosomal (OMIM:270100, 4/14)
- MNS1 (meiosis specific nuclear structural 1): heterotaxy, visceral, 9, autosomal, with male infertility (OMIM:618948, 1/7)
- CFC1 (cryptic, EGF-CFC family member 1): heterotaxy, visceral, 2, autosomal (OMIM:605376, 1/3)
- DNAH5 (dynein axonemal heavy chain 5): Primary ciliary dyskinesia (ORPHA:244, very rare)
- CCDC32 (coiled-coil domain containing 32): cardiofacioneurodevelopmental syndrome (OMIM:619123, 1/2)
- B9D2 (B9 domain containing 2): Meckel syndrome (ORPHA:564, occasional)
- NME5 (NME/NM23 family member 5): Primary ciliary dyskinesia (ORPHA:244, very rare)
- DRC1 (dynein regulatory complex subunit 1): Primary ciliary dyskinesia (ORPHA:244, very rare)
- RSPH4A (radial spoke head component 4A): Primary ciliary dyskinesia (ORPHA:244, very rare)
- DNAAF2 (dynein axonemal assembly factor 2): Primary ciliary dyskinesia (ORPHA:244, very rare)
- STIM1 (stromal interaction molecule 1): Stormorken-Sjaastad-Langslet syndrome (ORPHA:3204, very frequent); Stormorken syndrome (OMIM:185070, 3/6)
- DAND5 (DAN domain BMP antagonist family member 5): visceral heterotaxy 13 (OMIM:621079, 1/1)
- CC2D2A (coiled-coil and C2 domain containing 2A): Meckel syndrome (ORPHA:564, occasional)

Identifier: HP:0001746
Synonyms: Absent spleen
Parent terms: is a Aplasia/Hypoplasia of the spleen
